PMC6308911-mmc1.xlsx-ChEA IR IGH NGH-Unnamed 16 INSR
Homo sapiens, Enrichr library Rummagene kinases

Study: PMC6308911
Set type: gene sets mined from supplementary tables of open-access papers
Resource: https://rummagene.com/

Genes (96):
ACTG2, AGFG2, ANGPT4, APOB, APOL1, APOL2, AVPR1A, B4GALT6, BCL2L1, BMI1, CEP290, COMMD3-BMI1, CRISPLD2, CRYAB, DUSP1, DUSP2, DYNC1I1, EGFL6, ENC1, ENPP4, ENPP5, EPHB3, ETS2, EZR, FAM111A,
FRAS1, GABRA5, GABRE, GADD45A, GLIS1, GPC1, GRB14, GSN, HAPLN1, HIGD1A, HNRNPA3, IGF1, IGF2BP1, IGF2BP3, IL17RE, KAZALD1, KCNAB1, KLHL31, LGI4, LRRC4C, MALT1, MICALL1, MTUS1, MX1, MX2,
N4BP2, NCKAP5, NHLH1, OLFM2, OLFML1, PABPN1, PCDH9, PDE3A, PI15, PLXDC2, POSTN, PSPH, RAMP1, RARRES2, RGS20, RNPEP, RUNX1T1, SCN3A, SCN9A, SCRN2, SCUBE3, SERPINB9, SFRP4, SIPA1L1, SLC16A12,
SLCO4C1, SNRPE, SRGN, TAFA2, TBC1D1, TCF4, TERF1, TGFBR1, TMEM168, TNFRSF10A, TNFRSF10B, TNFRSF10C, TNFRSF10D, TRIOBP, TSPAN1, TSPO, TTC14, UTP20, ZNF423, ZNF521, ZRANB2
